[4Fe-4S] cluster assembly
Macaca mulatta, Gene Ontology annotations

The incorporation of four iron atoms and four sulfur atoms into an iron-sulfur cluster.

Identifier: GO:0044572
Synonyms: 4Fe-4S cluster assembly
Parent terms: is a iron-sulfur cluster assembly
Aspect: biological process
Evidence codes: IEA electronic annotation

Genes annotated directly (3):
- ISCU (iron-sulfur cluster assembly enzyme): involved in, IEA
- FXN (frataxin): involved in, IEA
- NFS1 (NFS1 cysteine desulfurase): involved in, IEA
